focal dystonia
Homo sapiens, Harmonizome dataset DISEASES Text-mining Gene-Disease Association Evidence Scores

A dystonia that is localized to a specific part of the body. (Human Disease Ontology, DOID_0050836)

Set type: disease
Association: gene-disease associations from automated text-mining of biomedical literature
Measurement: association by text-mining

Genes (56):
CAMP, THAP1, GCH1, OMD, FOXC2, SOX18, MECR, TOR1A, TSR2, MYOM1, DRD5, FOXC1, ZFYVE1, LEO1, CDIP1, GNAL, BCO1, SON, TSR1, PTS, NDUFV2, RFXANK, AFG3L2, AADAT, FOXP2,
KYAT1, DYNLRB1, TAF1, MNT, CADM1, ZNF77, MRPL49, BBS1, PANK2, CP, CLCN1, DAND5, TOX, RDH11, PER1, SRCIN1, ANO1, LAMB2, PER3, NDUFS4, LIG3, TIMM8A, CRH, HTR1A, ELP1,
BDNF, CALB1, NOTCH1, PER2, ACHE, CYP1B1
